Charcot-Marie-Tooth disease type 4J
Danio rerio, Alliance of Genome Resources disease annotations

A Charcot-Marie-Tooth disease type 4 that has material basis in compound heterozygous mutations in the FIG4 gene on chromosome 6q21.

Identifier: DOID:0110184
Synonyms: autosomal recessive Charcot-Marie-Tooth disease type 4J; Charcot-Marie-Tooth disease, demyelinating, type 4J; CMT4J
Parent terms: is a Charcot-Marie-Tooth disease type 4; is a autosomal recessive disease
Evidence codes: IEA electronic annotation

Associated genes (1):
- fig4a (FIG4 phosphoinositide 5-phosphatase a): implicated via orthology, IEA based on FIG4 (Dme), FIG4 (Hsa), FIG4 (Sce), Fig4 (Mmu)
